glucose catabolic process
Caenorhabditis elegans, Gene Ontology annotations

The chemical reactions and pathways resulting in the breakdown of glucose, the aldohexose gluco-hexose.

Identifier: GO:0006007
Synonyms: glucose breakdown; glucose catabolism; glucose degradation
Parent terms: is a glucose metabolic process; is a hexose catabolic process
Child terms with annotated genes: canonical glycolysis (2)
Aspect: biological process
Evidence codes: IEA electronic annotation

Genes annotated directly (1):
- ipgm-1 (2,3-bisphosphoglycerate-independent phosphoglycerate mutase): involved in, IEA

Further genes annotated to more specific terms (2):
pfk-1.1, pfk-1.2
